urea transmembrane transporter activity
Dictyostelium discoideum, Gene Ontology annotations

Enables the transfer of urea from one side of a membrane to the other. Urea is the water soluble compound H2N-CO-NH2.

Identifier: GO:0015204
Parent terms: is a transmembrane transporter activity
Aspect: molecular function
Evidence codes: IBA biological aspect of ancestor; IEA electronic annotation

Genes annotated directly (1):
- DDB_G0277263 (hypothetical protein): enables, IEA; IBA
